# xenobiotic transport

Organism: Candida dubliniensis CD36
Source: Gene Ontology annotations
Aspect: biological process
Evidence codes: IEA electronic annotation

The directed movement of a xenobiotic into, out of or within a cell, or between cells, by means of some agent such as a transporter or pore. A xenobiotic is a compound foreign to the organism exposed to it. It may be synthesized by another organism (like ampicilin) or it can be a synthetic chemical.

Genes annotated directly (1):
- MDR1 (Mdr1p): acts upstream of or within, IEA

Further genes annotated to more specific terms (7):
- CD36_00780 (uncharacterized protein)
- CD36_15500 (uncharacterized protein)
- CD36_35440 (uncharacterized protein)
- CDR11 (Cdr11p)
- CDR2 (Cdr2p)
- CDR3 (Cdr3p)
- MTE1 (uncharacterized protein)

Identifier: GO:0042908
Parent terms: is a transport
Child terms with annotated genes: xenobiotic export from cell (7)
